Organism: Homo sapiens
Source: GTRD 20.06
Method: at least one ChIP-seq meta-cluster of the factor in the promoter, -1000 to +100 bp from the transcription start site

Bound genes (226):
HSPB9, LOC124903956, EXD3, ADNP, TUBGCP3, ENSG00000271040, FAM90A10P, CAMTA2, NDUFS3, NT5C2, KBTBD6, KMT2A, TARS2, VTI1A, ISY1-RAB43, AL589990.1, SYT7, AC007998.4, ADAP1, TIMM9, NSL1, ENSG00000255568, KBTBD11-OT1, SFSWAP, NOXA1,
NUDT5, MT-CYB, PCYT1A, ENSG00000188280, NSFL1C, MT-TE, LRRC37A3, KDM5A, HMGB1, DUX4L18, RNU4ATAC, MT-ND3, RBBP8, CDR2L, ENSG00000263312, MT-TG, POFUT3, KAT2A, CDH26, ATP2B4, ZER1, BAP1, B4GALT7, ENSG00000198106, RPL37,
ENSG00000250519, MT-ND4L, ENSG00000230021, LRP6, NEK9, CSNK1G2, MT-ND6, RPL23, MICAL3, TFPT, LMNB1, COX16, TNRC18, MT-TR, DDX11, SLC44A1, GTF2H4, MCF2L2, MT-TC, AL353708.3, RHPN2, RPL32P30, CENPU, TEX38, RNU7-27P,
ENSG00000267001, TDRD7, ENSG00000215154, MT-TN, CIPC, ENSG00000259943, MIR203A, GLMP, MT-TY, ENSG00000259164, ENSG00000182621, NUF2, SSBP2, UQCC6, USPL1, MPLKIP, ALG10B, UBE3B, ENSG00000279901, MAPDA, LINC00536, GNPTG, NCBP2AS2, SLC35B1, STX18,
KCTD10, MTCO3P12, EIF2D, C19orf48P, SSBP1, MTOR, DHX8, TOR1AIP1, WDR11-DT, CLDN4, ENSG00000196295, ATPAF1, SLC45A4, SNORA21, NCBP3, RBBP8NL, STX16, ALG5, ATG13, TSR3, UTP3, ENSG00000279140, RTKN2, WDR11, PRPF31,
CLASP1, DDX11-AS1, ELFN1-AS1, MAN2C1, KBTBD4, ISY1, CDK11A, KAT6A, STX16-NPEPL1, IPO4, HARBI1, KBTBD6-DT, FYCO1, ALDH3B2, SLC33A1, RBM28, LMAN2, LINC03143, SMARCD2, AL049780.2, MT-TT, LINC02408, RGS5, TMEM79, NUTM1,
GARS1, SMG8, VPS51, ENSG00000267598, ENSG00000259522, ENSG00000227775, NKAP, TVP23B, WEE2-AS1, KANSL1, NCBP2, GBA1, Y_RNA, ENSG00000234076, P4HB, AAAS, LOC105372710, PHF7, LMNB1-DT, SNRPD1, AC004771.3, MRPL40, MIR1302-3, CDC123, ENSG00000250666,
TMPRSS11F, HIRA, DPY19L4, WDR31, LSG1, VARS2, TMEM242, KIAA0586, SMG5, ARHGEF12, NOP16, PKM, ZDHHC6, NDUFS7, CYP3A43, STX18-AS1, MRPS31, SUGCT, LOC127814295, TBL3, TMC1, ZNF554, AC005920.1, EXOSC8, INTS5,
SIRT4, NOP10, ENSG00000277602, ESRP2, KCTD5, MKRN2, PRKCD, MT-TA, SLC39A3, ADPRHL1, RPL26L1-AS1, TATDN3, GRHL2, CRACDL, ZMPSTE24, BRWD1, RBBP5, ENSG00000237138, GRHL2-DT, MT-ND4, RPL26L1, DUSP1, POLR2J3-UPK3BL2, DCP1A, MTF2,
SNRNP35

Factor: WDHD1 (WD repeat and HMG-box DNA binding protein 1)
